# rRNA catabolic process

Organism: Homo sapiens
Source: Gene Ontology annotations
Aspect: biological process
Evidence codes: IBA biological aspect of ancestor; IDA direct assay; IEA electronic annotation; IMP mutant phenotype; NAS non-traceable author statement

The chemical reactions and pathways resulting in the breakdown of rRNA, ribosomal RNA, a structural constituent of ribosomes.

Genes annotated directly (11):
- DEDD2 (death effector domain containing 2): involved in, NAS PMID:11741985
- DIS3 (DIS3 exosome endoribonuclease and 3'-5' exoribonuclease): involved in, IMP PMID:20368444; IBA; IEA
- DIS3L (DIS3 like exosome 3'-5' exoribonuclease): involved in, IMP PMID:20368444; IDA PMID:20531389; IBA
- ERN2 (endoplasmic reticulum to nucleus signaling 2): involved in, IDA PMID:11175748
- SLFN12 (schlafen family member 12): involved in, IDA PMID:34272366; IMP PMID:35104454; IEA
- SLFN12L (schlafen family member 12 like): involved in, IEA
- SLFN13 (schlafen family member 13): involved in, IDA PMID:29563550
- SLFN14 (schlafen family member 14): involved in, IDA PMID:25996083; IBA; IEA
- SLFN5 (schlafen family member 5): involved in, IEA
- TRIR (telomerase RNA component interacting RNase): involved in, IDA PMID:28322335
- XRN1 (5'-3' exoribonuclease 1): involved in, IMP PMID:20368444; IBA

Genes annotated directly: involved in, IBA (6):
- EXOSC4 (exosome component 4)
- EXOSC5 (exosome component 5)
- EXOSC6 (exosome component 6)
- EXOSC7 (exosome component 7)
- EXOSC8 (exosome component 8)
- EXOSC9 (exosome component 9)

Further genes annotated to more specific terms (2):
RNF10, RIOK3

Identifier: GO:0016075
Synonyms: rRNA breakdown; rRNA catabolism; rRNA degradation
Parent terms: is a RNA catabolic process; is a rRNA metabolic process
Child terms with annotated genes: nonfunctional rRNA decay (2)
